# cellular response to calcium ion starvation

Organism: Homo sapiens
Source: Gene Ontology annotations
Aspect: biological process
Evidence codes: IDA direct assay; IMP mutant phenotype

Any process that results in a change in state or activity of a cell (in terms of movement, secretion, enzyme production, gene expression, etc.) as a result of deprivation of calcium ions.

Genes annotated directly (4):
- ALB (albumin): involved in, IDA PMID:16153637
- MCU (mitochondrial calcium uniporter): involved in, IMP PMID:32494073
- MICU1 (mitochondrial calcium uptake 1): involved in, IDA PMID:32494073
- SMDT1 (single-pass membrane protein with aspartate rich tail 1): involved in, IDA PMID:32494073

Identifier: GO:0072732
Synonyms: cellular response to calcium starvation
Parent terms: is a cellular response to starvation
